Organism: Homo sapiens
Source: Harmonizome dataset CCLE Cell Line Proteomics
Set type: cell line
Association: gene-cell line associations by differential expression of genes across cell lines
Measurement: protein expression by mass spectrometry

Genes (310):
NRM, TRAF6, TSPAN31, PAFAH2, KANK2, CNOT8, TDP2, RAP1GAP, DNM1, SIAH2, GABPA, SCRN3, RNF31, NRBP1, POLA2, YPEL5, NPC1, GSDME, FAT2, ABCC10, PSMD4, ZYG11B, CASP8AP2, TUBB6, PADI2,
ACTG1, ALDH3A1, VTA1, RIMOC1, PJA2, PPP3R2, TMEM222, COPS8, PMEL, UGT1A6, NIPSNAP3B, FKBP7, CEBPD, PRIM1, NTMT1, KCTD20, EIF2B2, RCC1, EIF4G2, MLXIP, CHAC2, MXRA7, ELOVL5, CBX2, FAM50B,
PPIH, POLR3H, TEAD2, FERMT2, IPO13, NCAPH2, KEAP1, AFAP1L1, RPS24, CHM, COPB2, TUBB3, U2AF2, SLC6A15, CCDC77, ITPKC, POLR3C, PIEZO2, LRIG2, PAK4, SARS1, PYGB, AGPS, KIF14, ZDHHC18,
DNAJB4, MTX2, RRN3, RPAIN, PLEC, LTBP4, PARP4, CNOT1, ELAC2, FKBP15, ANK3, DCUN1D2, COPG1, MAP4K4, MTHFSD, DDB2, HEXIM2, FGFBP1, TNPO2, RAE1, CIAO2B, EIF2B3, KDELR3, MIER2, ATP2B4,
KYNU, SPTBN2, PIK3C2A, ADGRL2, HMGB1, CCDC51, CEP112, FITM2, ACTR6, SYMPK, AARS2, ARL5B, B3GNT2, ZNF507, SRRT, CDH6, NDRG3, SDHA, SRF, TAOK2, OBSL1, HELZ, ASCC1, BLOC1S4, RNF167,
CASP3, LRRC40, G6PC3, MESD, FTL, BNIP3L, PA2G4, ARHGAP35, ATAD1, E2F6, MLLT1, FAM107B, ASXL2, MAPK8, WDR53, MTCL1, RNASEH2C, RPS15A, PDP1, ATP11C, MCCC2, CCDC14, ATG2A, GRB2, DMXL1,
VCAM1, SMCHD1, TNFRSF12A, HAT1, PEX19, ZFX, NEK6, SGTB, CLIP1, CASP7, TUBG2, RAD23B, KPNA2, FRMD6, GALT, MGAT1, POLR1A, SACS, BLTP3B, NEK9, ARMCX2, GLRX2, PCDHB2, LLGL1, ABI2,
NHSL3, MED11, PLEKHA2, SIGIRR, TRMT61A, COPS7A, IRF2BP2, TAF8, SLC30A1, EMC9, TAF5L, NIBAN2, GINS1, RBBP6, PPME1, GHITM, TBC1D2B, BIN3, RBM25, SKIL, LANCL2, UHRF2, PLAU, UQCC3, RARS1,
STK38, GPRC5C, MYBL2, CYLD, NKIRAS2, RHBDD3, RELL1, PDCD2, PUM3, PYROXD2, STAT2, PORCN, MED13L, CCNA2, CEP250, AP1S2, CHTF8, USP4, ZC3HAV1, SDK1, ALDOA, MEGF8, UXS1, MED19, HLA-B,
MICU2, NOP56, SYS1, CCT6A, CLIP2, GPX8, SF3B5, YBX1, RASAL1, RAB3B, ZBTB14, ZMAT5, MIB1, DNAJB6, EXOSC1, EIF3G, SAMHD1, SRPX, GPI, NOL8, KIAA0930, SH2D4A, HSPA6, SLFN11, LETM1,
FSD1, NABP2, RBFOX2, NAXD, UBE2B, NUP62, ZNF3, RIPK2, BOLA3, ENO3, TATDN3, NCAPH, LSM1, NEB, VPS35, SV2A, ELP2, UPF1, PALM2AKAP2, CBLB, QRICH1, EIF4E, NECAP2, LENG9, PRKAB1,
ALDH6A1, PRICKLE4, SHKBP1, SLITRK6, FIP1L1, BCL9L, DEPDC1B, SCD5, NUP50, SMG5, DTX3L, NOCT, SRSF9, THBD, TTC3, NEGR1, ACTR3, SSH1, MCL1, STAU2, TRAPPC1, RACK1, HOGA1, VAMP5, ERLEC1,
NT5C3A, RBM45, PSMC5, ALKBH8, TPRN, INTS12, BAG3, PFDN4, CDV3, JMJD1C

Gene list: HT55_LARGE_INTESTINE
Colon Adenocarcinoma cell line (Cancer Cell Line Encyclopedia)
Link: https://depmap.org/portal/cell_line/HT55_LARGE_INTESTINE
